# mitochondrion organization

Organism: Homo sapiens
Source: Gene Ontology annotations
Aspect: biological process
Evidence codes: IBA biological aspect of ancestor; IDA direct assay; IEA electronic annotation; IMP mutant phenotype; ISS sequence or structural similarity; NAS non-traceable author statement; TAS traceable author statement

A process that is carried out at the cellular level which results in the assembly, arrangement of constituent parts, or disassembly of a mitochondrion; includes mitochondrial morphogenesis and distribution, and replication of the mitochondrial genome as well as synthesis of new mitochondrial components.

Genes annotated directly (50):
- AFG1L (AFG1 like ATPase): involved in, IMP PMID:26759378
- ATAD3A (ATPase family AAA domain containing 3A): involved in, IMP PMID:20154147; IBA
- BCS1L (BCS1 ubiquinol-cytochrome c reductase complex chaperone): involved in, IMP PMID:18628306
- CEP89 (centrosomal protein 89): involved in, IEA; IBA
- CHCHD10 (coiled-coil-helix-coiled-coil-helix domain containing 10): involved in, IMP PMID:20888800; IEA; IBA
- CHCHD2 (coiled-coil-helix-coiled-coil-helix domain containing 2): involved in, IEA; IBA
- CHCHD2P9 (coiled-coil-helix-coiled-coil-helix domain containing 2 pseudogene 9): involved in, IEA; IBA
- CLUH (CLUH binding protein of NUMT mRNA): involved in, IMP PMID:25349259; IEA
- DNM1L (dynamin 1L): acts upstream of or within, IMP PMID:21149567 | involved in, IMP PMID:11514614
- FANCG (FA complementation group G): involved in, IMP PMID:17060495
- FIS1 (fission, mitochondrial 1): acts upstream of or within, IMP PMID:21149567 | involved in, IMP PMID:21149567; IEA
- GSK3B (glycogen synthase kinase 3 beta): involved in, IMP PMID:25118933
- HSD17B10 (hydroxysteroid 17-beta dehydrogenase 10): involved in, IMP PMID:20077426
- HTRA2 (HtrA serine peptidase 2): involved in, IMP PMID:25118933; IEA
- LIG3 (DNA ligase 3): involved in, IDA PMID:24837021; IEA
- LONP1 (lon peptidase 1, mitochondrial): involved in, IMP PMID:15683722; IBA; IEA
- LRRK2 (leucine rich repeat kinase 2): involved in, IMP (occurs in neuron; occurs in axon) PMID:22764206
- MFF (mitochondrial fission factor): acts upstream of or within, IMP PMID:21149567
- MIEF2 (mitochondrial elongation factor 2): involved in, IDA PMID:21508961; IEA
- MSTO1 (misato mitochondrial distribution and morphology regulator 1): involved in, IMP PMID:17349998; IEA; IBA
- MT-RNR2 (mitochondrially encoded 16S RNA): involved in, IDA PMID:29432738
- MTM1 (myotubularin 1): involved in, IDA PMID:21135508; IEA
- MYH14 (myosin heavy chain 14): involved in, IMP PMID:21480433
- NIPSNAP2 (nipsnap homolog 2): involved in, IMP PMID:20888800
- NOA1 (nitric oxide associated 1): involved in, IMP PMID:19103604
- NUBPL (NUBP iron-sulfur cluster assembly factor, mitochondrial): involved in, IMP PMID:19752196
- OPA1 (OPA1 mitochondrial dynamin like GTPase): acts upstream of or within, IMP PMID:21149567 | involved in, NAS PMID:11017080; IMP PMID:18158317; IEA
- PARP1 (poly(ADP-ribose) polymerase 1): acts upstream of or within, IMP PMID:25378300
- PHB1 (prohibitin 1): involved in, IMP PMID:17008324; NAS PMID:18339324; IBA; IEA
- PHB2 (prohibitin 2): involved in, IMP PMID:17008324; NAS PMID:18339324; IMP PMID:20959514; IBA; 1 more
- PID1 (phosphotyrosine interaction domain containing 1): involved in, IMP PMID:20165904
- PINK1 (PTEN induced kinase 1): involved in, IMP (occurs in neuron) PMID:18560593
- PKD1 (polycystin 1, transient receptor potential channel interacting): involved in, IMP PMID:41166294
- PPARGC1A (PPARG coactivator 1 alpha): involved in, NAS PMID:11854298; IMP PMID:25118933; IEA
- PRDX3 (peroxiredoxin 3): involved in, IMP PMID:12011429
- PYROXD2 (pyridine nucleotide-disulphide oxidoreductase domain 2): involved in, IMP PMID:31170524
- RAB29 (RAB29, member RAS oncogene family): involved in, IMP PMID:25767741; IEA
- RAB32 (RAB32, member RAS oncogene family): involved in, IMP PMID:25767741; IEA
- RAB38 (RAB38, member RAS oncogene family): involved in, IMP PMID:25767741; IEA
- SIRT4 (sirtuin 4): involved in, TAS
- SIRT5 (sirtuin 5): involved in, TAS
- SLC25A33 (solute carrier family 25 member 33): involved in, IMP PMID:20453889
- STOML2 (stomatin like 2): involved in, IMP PMID:21746876; IBA
- SUPV3L1 (Suv3 like RNA helicase): involved in, IMP PMID:19864255
- TERT (telomerase reverse transcriptase): involved in, IDA PMID:21937513
- TMEM11 (transmembrane protein 11): involved in, IMP PMID:21274005; IEA
- VPS13C (vacuolar protein sorting 13 homolog C): involved in, IMP PMID:26942284; IBA
- VPS13D (vacuolar protein sorting 13 homolog D): involved in, IMP PMID:29307555; IMP PMID:29604224; IBA
- WASF1 (WASP family member 1): involved in, IMP PMID:29961568
- YME1L1 (YME1 like 1 ATPase): involved in, IMP PMID:22262461; IMP PMID:27495975; IBA

Genes annotated directly: involved in, ISS (8):
AGTPBP1 ATP7A CAV2 CXADR KIF28P MTFR1 NOS3 PRKN

Genes annotated directly: involved in, IEA (16):
- CNTNAP1 (contactin associated protein 1)
- EDN1 (endothelin 1)
- EDNRA (endothelin receptor type A)
- FEZ1 (fasciculation and elongation protein zeta 1)
- MARCKS (myristoylated alanine rich protein kinase C substrate)
- MFN1 (mitofusin 1)
- MFN2 (mitofusin 2)
- MIEF1 (mitochondrial elongation factor 1)
- MTCH2 (mitochondrial carrier 2)
- MTX3 (metaxin 3)
- PLEC (plectin)
- PRNP (prion protein (Kanno blood group))
- RHOT1 (ras homolog family member T1)
- RHOT2 (ras homolog family member T2)
- SLC25A46 (solute carrier family 25 member 46)
- VPS54 (VPS54 subunit of GARP complex)

Genes annotated directly: involved in, IBA (8):
ADCK1 ATAD3B ATAD3C DNAJA3 LETM1 LETM2 PTCD2 VPS13A

Genes annotated directly: involved in, ISS; IEA (6):
- GABPB1 (GA binding protein transcription factor subunit beta 1)
- LETMD1 (LETM1 domain containing 1)
- MTFR2 (mitochondrial fission regulator 2)
- PARK7 (Parkinsonism associated deglycase)
- PNPT1 (polyribonucleotide nucleotidyltransferase 1)
- WDR81 (WD repeat domain 81)

Shown not to apply (2):
- HAX1 (HCLS1 associated protein X-1): involved in, IMP PMID:17008324
- GBA1 (glucosylceramidase beta 1): involved in, IMP PMID:25456120

Complexes and other annotated entities (1):
- Prohibitin complex: involved in, NAS PMID:18339324

Further genes annotated to more specific terms (206):
FMC1 VPS35 MIMS1 ROMO1 HK2 FXN SCO2 NDUFAF7 BCL2 RAB5IF COA3 A0ABJ7H8I7 PRKACA TIMM10B NPTX1 PLSCR3 TAFAZZIN TMEM126B CIBAR1 MCL1 MT-ND5 PISD MTX2 NDUFS2 NDUFAF6
SDHAF3 LYRM2 FUNDC1 BLOC1S2 TIMM50 CHCHD7 SDHAF1 HIGD1C IFIT2 UQCRFS1 BCL2L2 MTX1 ECSIT COA1 ERBB4 NDUFS3 MIR17 TMEM126A THG1L UQCC3 TIMM8B CMC1 HIGD2A HSPA9 NDUFS8
GHITM PRELID3B NDUFAF5 APOOL THEM4 CHCHD3 BNIP3 NDUFAF1 CAMK2A MTFR1L STMP1 MAIP1 CHCHD6 COX7A1 DNAJC11 TMEM242 MIGA2 CASP2 NDUFS1 SPATA19 UQCC1 TOMM70 BID COA4 ACAA2
PLD6 BCL2L1 SCO1 NDUFS5 GDAP1 PET117 MOAP1 TOMM7 BBC3 BCL2L10 COA6 PMAIP1 RCC1L AIFM2 OXA1L FASTKD3 TTC19 COX14 SAMM50 MT-ND6 TIMM29 HIGD1A COX7A2L APOO PARL
UQCC2 BCL2A1 MIR29C AGK CLPP COX16 COX11 NDUFA6 MTLN TMEM223 RTL10 SDHAF2 HIGD1B BAK1 UCP2 COX17 COA8 ATP5F1D UQCC4 TIMM22 TIMM9 OCIAD2 PNKD GGCT STPG1
HSPD1 TOMM40 SMAD3 OMA1 MICOS10 GTPBP8 MICOS13 CHCHD4 LYRM7 SMIM20 TOMM20 TIMM8A ATPAF1 ATP23 COX18 VDAC2 NDUFC2 ATP2A1 MUL1 NDUFAF2 STARD7 TIMM10 NDUFAF4 TOMM5 MIR29A
ATPAF2 ATF2 FZD9 CCAR2 FOXRED1 TIMMDC1 TOMM22 MTFP1 NDUFS7 PET100 IMMT TIMM13 MIGA1 MTCH1 SDHAF4 TOMM6 PPM1K MT-ND4 USP30 HIGD2B MIR29B1 MT-ND2 NOL3 ATG3 COA5
DMAC2 COX20 NDUFAF8 SIRT3 TRABD TMEM70 NDUFS4 NDUFAF3 COA7 BNIP3L SPATA18 UQCC6 MT-ND1 SOD2 NAIF1 AIFM1 BAX NDUFA13 PTPMT1 SURF1 TIMM21 NME3 SFN TMEM186 MTRNR2L5
UQCC5 DMAC1 CLU ACAD9 BOK COX19

Identifier: GO:0007005
Synonyms: mitochondria organization; mitochondrial biogenesis; mitochondrial organization; mitochondrion biogenesis; mitochondrion organisation
Parent terms: is a organelle organization
Child terms with annotated genes: mitochondrial fission (16); mitochondrial membrane organization (57); mitochondrial fusion (23); apoptotic mitochondrial changes (54); sperm mitochondrion organization (1); mitochondrial respiratory chain complex assembly (100); mitochondrial protein catabolic process (10); mitochondrial respirasome assembly (10)
